# chr14

Organism: Homo sapiens
Source: Enrichr library Chromosome Location hg19
Set type: genes lying in a chromosome band
Resource: http://hgdownload.cse.ucsc.edu/downloads.html

Genes (898):
KIAA0586, GPX2, LINC01467, ESRRB, CEP170B, LINC00871, GSC, SNORD114-1, MIR6764, PCNX4, MIR654, OR4N5, LINC01220, ABHD4, RBM23, RAB15, MIR4706, DEGS2, MIR4537, LINC01148, MIR665, ABHD12B, RPS29, LINC02291, MIR655,
IRF9, HSPA2, MYH7, MIR329-1, TMX1, LINC00226, UNC79, NFATC4, ADAM6, REC8, RPL13AP3, SYNE3, PAPLN, GMFB, NKX2-1, TIMM9, SNORD114-6, MIR382, TRIP11, LOC102723809, MIR4307HG, MIR203A, ESR2, MIR337, MIR342,
DYNC1H1, MIR380, ALDH6A1, LOC105370457, SIVA1, LTB4R2, MIR770, LINC01550, PPP1R13B-DT, SLC22A17, SOCS4, VCPKMT, ZFYVE1, CNIH1, DACT1, MED6, OR4E2, POLE2, DPF3, ERH, NUDT14, EGLN3, G2E3, MIR4539, APEX1,
WARS1, SNORD114-26, LOC101927620, BCL2L2-PABPN1, SERPINA9, MIR7641-2, SNORD114-17, YY1, NGDN, MIR1260A, MTA1, SNORD114-9, PROX2, ANKRD9, MIR4503, BTBD6, MIR5694, ADSS1, SIX1, MIR758, HSP90AA1, FOS, SLC8A3, AP5M1, RIPK3,
TUNAR, LRR1, MARK3, LINC01599, IFT43, SNORD114-19, MIR299, SALRNA1, LOC646548, ISM2, MDP1, LOC105378183, LINC00520, PYGL, RCOR1, MIR4505, FAM181A, C14orf93, TEX22, SNORD113-7, SNORD114-5, MIR4507, TDP1, CDH24, SNORD126,
PARP2, ELK2AP, FAM161B, VESTAR, TMEM253, CDC42BPB, ACOT2, MIR151B, MIR5580, MIR495, SNORD114-25, ADCY4, ZDHHC22, PSMB11, ASPG, ARF6, EML5, BBOF1, MIR6076, ZFHX2, NUMB, GNG2, TMEM63C, SPTLC2, KCNK13,
MIR4504, RALGAPA1P1, MIR3171, MIR7855, RAB2B, SNORD114-4, SNORD114-16, PCNX1, CBLN3, MIR668, PSME1, C14orf119, TECPR2, LINC00641, OR4M1, MIR4307, ACTR10, ERG28, SAV1, CEBPE, PACS2, SNORD114-10, POTEM, DHRS7, CFL2,
MIR624, CTSG, SERPINA6, SNORD114-8, MYH6, DHRS4, MIR1247, PSMC1, KLC1, LINC02314, LTBP2, DMAC2L, ARHGEF40, ATL1, SERPINA5, LINC00677, DDX24, LINC02280, MIR485, ARHGAP5-AS1, TRAF3, MIR127, RNASE6, HEATR5A, SNORD114-21,
SERPINA13P, CCDC196, SNORD113-5, MIR381HG, XRCC3, DLST, LINC00605, ATXN3, PNMA1, CIPC, HNRNPC, WDHD1, NOP9, MDGA2, MIR300, MIR548H1, LOC102724814, EFS, RIN3, KLHDC2, LINC00609, TTC6, OR4K17, RPS6KA5, GZMB,
TXNDC16, LTB4R, GCH1, PLEKHH1, LINC02315, PGF, RAD51B, MEG3, COQ6, MIR369, LOC101928123, DLK1, ATP6V1D, LINC01629, LOC100996664, RNF212B, ZBTB42, RTN1, MAX, PTPN21, LINC00523, KLHL28, TMED8, SNORD114-11, COCH,
RPPH1, IL25, ATG14, TRAPPC6B, PPP4R4, ATP5MJ, PTGDR, NID2, MIR208A, OR4L1, ACOT1, PIGH, MIR4309, OR6S1, MIR409, BMS1P18, TSHR, SNORD114-31, C14orf132, ZFYVE21, LINC02328, VRTN, CHURC1, VSX2, MIR1185-2,
MIR544A, MIR656, EDDM3B, ANG, TGM1, LINC00642, MEG8, SIX6, DIO3OS, SNORD114-13, STON2, MIR154, TSSK4, MIR431, SPTSSA, GPR135, LINC02289, MNAT1, OR10G3, RNASE13, SNORD113-4, BMP4, LINC02282, NRDE2, SNORD113-2,
PPP1R13B, OTUB2, ADCK1, LOC101927045, SPTB, MIR487B, L2HGDH, SYNDIG1L, OR11H12, GMPR2, DUXAP10, ZBTB25, CIDEB, NYNRIN, CCNB1IP1, BATF, NPAS3, IFI27, MIR376C, PNN, PPP2R5C, LINC02297, MIR411, MAPK1IP1L, SNORD114-12,
EXOC3L4, FLVCR2, AKT1, KCNK10, JPH4, CLBA1, VASH1, ITPK1, CPSF2, GSKIP, LOC105370473, MIR410, FNTB, SNORD114-15, CCDC198, SLC24A4, MIR625, C14orf39, GOLGA5, POTEG, MIR433, LOC101926933, TTC9, TMED10, MIR4707,
INSM2, PRORP, MIDEAS, RHOJ, JDP2, GSTZ1, PSMA3-AS1, DIO2-AS1, SCARNA13, JAG2, MRPL52, GLRX5, KTN1, LINC00645, HECTD1, YLPM1, C14orf180, WDR25, WDR89, SNORA89, OTX2, PTCSC3, TOMM20L, LOC100289511, SOS2,
DTD2, CHURC1-FNTB, CHGA, DCAF4, LINC00648, AP1G2, HAUS4, FBXO33, STYX, TTC5, RNF31, LOC101928504, VASH1-AS1, LOC105370619, DHRS2, TTC8, CMTM5, PCK2, ZBTB1, LINC00640, LOC105370526, FBLN5, BDKRB2, LOC100506476, SNORD8,
DCAF5, OR11H7, TPPP2, MIR2392, THTPA, LOC100507437, LYSET, GPATCH2L, SNHG10, DORIP1, RDH11, LINC02287, STRN3, NDRG2, MIS18BP1, RD3L, SPATA7, PSMA6, PTGR2, PTGER2, PRIMA1, DLGAP5, CLMN, OR11H4, DHRS1,
EIF2S1, LINC02308, FSCB, OR4K13, KIF26A, NPC2, SAMD4A, NEK9, MIR412, SLC38A6, LINC00519, LINC03033, RDH12, VRK1, TTC7B, MIR376A2, DHRS4-AS1, DAAM1, MIR889, CALM1, LOC102724153, MIR345, FERMT2, OR4Q2, ZNF839,
SIX4, EIF2B2, OR4K2, BTBD7, LOC730202, ACTN1-DT, AHSA1, TRIM9, SLC25A21-AS1, TCL1B, SSTR1, MIR8071-2, BMS1P22, LOC101927124, RPS6KL1, OSGEP, TINF2, SNORD114-29, SNORD114-2, SNORD114-18, SGPP1, TCL1A, VTI1B, RNASE8, MIR1185-1,
SNORA11B, ATG2B, LRRC9, NEMF, CCNK, EMC9, IFI27L1, LOC101928909, LINC02292, LINC00221, GPR137C, SNORD114-20, GZMH, MIR496, IGBP1P1, AREL1, SNORD114-28, NFKBIA, PSMB5, PALS1, PLEK2, BRMS1L, DDHD1, HEATR4, GON7,
ARG2, LOC101927780, RNASE7, DCAF11, LINC02288, DUXAP9, SERPINA10, MIR379, GPR68, ACOT6, SCFD1, LOC100506071, MIR1193, RABGGTA, NEDD8-MDP1, MIR539, LOC101928075, SNORD114-14, LOC101927418, EXD2, ZC2HC1C, MIR7843, PABPN1, HIF1A, NIN,
MIR4506, RN7SL3, LINC02329, L3HYPDH, SYT16, RNASE12, MIA2, FCF1, TBPL2, DGLUCY, LINC02293, OR4E1, RGS6, FLRT2, CCDC88C, SERPINA11, TMEM229B, CRIP1, CYP46A1, FBXO34, COA8, OR4K3, LOC254028, NKX2-8, GEMIN2,
SNORD127, LINC00517, MIR494, SNW1, INF2, SNAPC1, PIP4P1, LOC100506321, TOGARAM1, POMT2, MIR493, BCL11B, TM9SF1, SUPT16H, PRMT5, DNAAF2, RNASE2, GNPNAT1, PRKCH, LRP10, COX8C, LINC00644, MIR136, LOC101928791, CRIP2,
AP4S1, NOVA1, OR11H2, NGB, SLC35F4, SNORD56B, LINC02274, RTL1, SERPINA12, RNASE4, MIR4709, SERPINA1, LINC02324, LIN52, PRKD1, DIO2, FUT8, SNORD114-23, CATSPERB, TMEM260, SNX6, SYNE2, LOC100508046, SERPINA2, METTL17,
LINC01588, PAPOLA, MIR5195, RNU6-2, DIO3, SNORD169, ADAM21P1, AJUBA, SLC39A2, LOC105370622, MIR7703, ACOT4, SNORD114-22, SYNJ2BP, SNORD113-1, NDUFB1, ADAM20P1, KHNYN, LINC00524, OR5AU1, RPGRIP1, CDKL1, RNASE11, TNFAIP2, LINC00639,
RIOX1, LRRC74A, SNORD114-7, SLC10A1, GTF2A1, MIR548Y, REM2, LINC02914, LINC00911, LINC02298, ASB2, MIR329-2, HIF1A-AS2, RNASE2CP, EVL, LOC145474, LINC01551, SNORA101B, OXA1L, LOC100288846, PNP, MIR6717, TC2N, DAD1, TEX21P,
CCDC177, OR11H6, CDKN3, OR11G2, MHRT, MOK, SNORD113-6, FAM177A1, AKAP5, KTN1-AS1, FOXG1, PLD4, SAMD15, CHMP4A, PPM1A, SLC7A8, ZFP36L1, MIR203B, MIR4538, ANGEL1, FAM30A, OR4K14, PELI2, PRPF39, ADAM20,
OR4Q3, ARID4A, VIPAS39, TGFB3, PAX9, GALC, GPHB5, WDR20, GPHN, SLC39A9, MBIP, MIR1197, SERPINA3, MIR4308, LOC101929718, HOMEZ, CDC50B, NEDD8, RNASE3, MOAP1, LOC105370586, MIR4708, EML1, PPP1R36, AK7,
GPR132, FAM181A-AS1, RNASE1, PSMA3, SNORD9, SLC7A7, ABCD4, MEG9, SLC25A21, MIR6765, ACTN1, MIR3173, SNORD114-3, MIR543, MAP4K5, FUT8-AS1, RNASE10, NRL, EXOC5, MIR323B, TMEM121, LINC02325, FOXN3-AS1, MIR376A1, TEDC1,
FRMD6-AS2, SNORA28, TTLL5, MMP14, BRF1, OR4N2, MIR8071-1, DHRS4L1, SEC23A, IPO4, MIR370, DICER1-AS1, BAZ1A, ERO1A, ZFYVE26, MIR134, FRMD6, MIR376B, LINC01500, BDKRB1, FOXG1-AS1, NOXRED1, LOC102723604, NRXN3, OR4K5,
MIR4710, LGMN, SRSF5, CCDC85C, SALL2, ACIN1, IRF2BPL, MAP3K9, FOXA1, FANCM, SRP54, EAPP, PLEKHG3, SLC25A47, ARMH4, RPL36AL, UBR7, PSEN1, LOC101927690, BAG5, HHIPL1, KCNH5, AHNAK2, COX16, NKX2-1-AS1,
PPP2R3C, DHRS4L2, SFTA3, OR6J1, IFI27L2, CKB, SNORA79, PRMT5-AS1, FOXN3-AS2, ZNF410, OTX2-AS1, ARHGAP5, LINC00618, RPL10L, RTRAF, LOC107984640, CINP, MIPOL1, LOC101928143, TMEM179, POTEH-AS1, SETD3, CLEC14A, GPR33, PPP1R3E,
BCL2L2, SERPINA4, RNASE9, LGALS3, RBM25, OR4K1, SNORD113-9, MIR487A, MIR381, ZC3H14, NAA30, CDCA4, CHD8, TEP1, ITPK1-AS1, LOC101927178, TRMT61A, ADAM21, SYNJ2BP-COX16, SNORD114-27, EIF5, PLEKHD1, FOXN3, DNAL1, KLHL33,
SLIRP-OT1, HISLA, SEL1L, SNORD3P3, EFCAB11, CPNE6, LOC101929572, LOC105370697, CARMIL3, CCDC175, EDDM3A, STXBP6, SNORD114-24, GARIN2, PSMC6, LRFN5, PPP4R3A, FRMD6-AS1, LINC01269, ALKBH1, AKAP6, CGRRF1, MIR377, OR4K15, MIR541,
DICER1, TRMT5, PSME2, METTL3, CCDC197, SIPA1L1, SDR39U1, MTHFD1, SLIRP, FKBP3, SNORD114-30, SERTAD4BP, ISCA2, MIR432, MIR208B, SNORA79B, RALGAPA1, PPP2R5E, OR10G2, ENTPD5, KLHDC1, LINC00239, GSC-DT, CEP128, TOX4,
BEGAIN, TCL6, JKAMP, ACYP1, CMA1, BMS1P17, HIF1A-AS1, TDRD9, SMOC1, SUSD6, ZNF219, SLC25A29, LOC105370489, LINC02294, AMN, MGAT2, FITM1, MLH3, GALNT16, GPR65, MIR323A, NUBPL, MIR5586
